Disease: Pseudomyogenic (epithelioid sarcoma-like) hemangioendothelioma
Species: Homo sapiens
Database: DisGeNET, all sources
UMLS: C3840252
Class: Neoplastic Process

Score below 0.1, mostly text-mined (12):
- FOSB (FosB proto-oncogene, AP-1 transcription factor subunit)
- SERPINE1 (serpin family E member 1)
- ACTB (actin beta)
- MTOR (mechanistic target of rapamycin kinase)
- PECAM1 (platelet and endothelial cell adhesion molecule 1)
- CD34 (CD34 molecule)
- FLT1 (fms related receptor tyrosine kinase 1)
- FOS (Fos proto-oncogene, AP-1 transcription factor subunit)
- PDGFRA (platelet derived growth factor receptor alpha)
- SMN1 (survival of motor neuron 1, telomeric)
- SMN2 (survival of motor neuron 2, centromeric)
- GUSBP14 (GUSB pseudogene 14)
